Ferroptosis suppressors, FerrDb: gene and evidence
Organism: Homo sapiens
Each line gives the evidence, then the gene.

miR-130b-3p suppresses erastin or RSL3-induced ferroptosis in melanoma cells [miR-130b-3p inhibits DKK1, DKK1 inhibits Nrf2/HO-1 pathway, Nrf2/HO-1 pathway inhibits Ferroptosis, miR-130b-3p inhibits Lipid ROS, Lpid ROS promotes Ferroptosis, miR-130b-3p inhibits iron accumulation, iron accumulation promotes Ferroptosis; validated; PMID 34117611] MiR-130b-3p alleviated ferroptosis in LPS-induced H9c2 cells [MIR130B inhibits ACSL4, ACSL4 promotes Ferroptosis; validated; PMID 37705752] -> MIR130B
Taken together, these findings demonstrate that BEX1 promotes cell survival in adrenal cells by mediating the inhibition of ferroptosis and suggest a function for BEX1 in the pathogenesis of APAs [BEX1 inhibits Ferroptosis; validated; PMID 33745298] -> BEX1
Our data thus indicate the Asah2 represses Hmox1 expression to reduce lipid ROS to suppress ferroptosis [ASAH2 inhibits p53, p53 promotes Hmox1, Hmox1 promotes Lipid ROS, Lipid ROS promotes Ferroptosis, ASAH2 inhibits p53, p53 inhibits GSH, GSH inhibits Ferroptosis; validated; PMID 33547170] -> ASAH2
Mechanistically, SCD1 leads to fatty acid (FA) desaturation and FABP4 derived from TEM enhances lipid droplet (LD) in cancer cells, which cooperatively protect from oxidative stress-induced ferroptosis [FABP4 inhibits Ferroptosis; validated; PMID 34030117] -> FABP4
mTORC1 inhibition sensitizes cancer cells or tumors to ferroptosis [AKT1S1 inhibits Ferroptosis; deduced; PMID 33707434] Collectively, these results indicate that mTORC1 attenuates ferroptosis by maintaining intracellular GPX4 activity and blocking lipid peroxidation [AKT1S1 promotes GPX4, GPX4 inhibits Ferroptosis; validated; PMID 36722887] -> AKT1S1
mTORC1 inhibition sensitizes cancer cells or tumors to ferroptosis [MLST8 inhibits Ferroptosis; deduced; PMID 33707434] mTORC2 ablation induces ferroptosis in memory CD4+ T cells [MLST8 inhibits GSK3B, GSK3B inhibits GPX4, GPX4 inhibits Ferroptosis; deduced; PMID 34949833] Collectively, these results indicate that mTORC1 attenuates ferroptosis by maintaining intracellular GPX4 activity and blocking lipid peroxidation [MLST8 promotes GPX4, GPX4 inhibits Ferroptosis; validated; PMID 36722887] -> MLST8
SIRT1 inhibits FCs ferroptosis in excess iron [SIRT1 inhibits Lpid ROS, Lipid ROS promotes Ferroptosis, SIRT1 promotes GPX4, GPX4 inhibits Ferroptosis; validated; PMID 34000515] SIRT1 activation could suppress SAH-induced ferroptosis by upregulating the expression of GPX4 and FSP1 [SIRT1 promotes GPX4, GPX4 inhibits Ferroptosis, SIRT1 promotes FSP1, FSP1 inhibits Ferroptosis; validated; PMID 35855863] Besides, the activation of SIRT1 could significantly reduce the p53 K382 acetylation levels, suggesting that activation of SIRT1 could prevent ferroptosis via inhibiting p53 acetylation [SIRT1 inhibits p53 acetylation, p53 acetylation promotes Ferroptosis; validated; PMID 35853732] SIRT1 was also a key factor for the protective effect of fisetin against ferroptosis in vivo and in vitro [SIRT1 promotes NRF2, NRF2 inhibits Ferroptosis; validated; PMID 35273493] MtROS-induced ferroptosis was inhibited by SIRT1 [SIRT1 inhibits Ferroptosis; validated; PMID 36496165] Furthermore, Res-mediated SIRT1 upregulation increased Nrf2 and GPx4 expression, thereby attenuating ferroptosis, reducing brain atrophy/damage, and improving learning and memory abilities [SIRT1 promotes (Nrf2/GPx4), (Nrf2/GPx4) inhibits Ferroptosis; validated; PMID 36184790] In addition, our results also found that inhibiting SIRT1 activation could result in ferroptosis in dNCR mice [SIRT1 promotes (Nrf2/HO-1), (Nrf2/HO-1) inhibits Ferroptosis; validated; PMID 36238648] In addition, it was also found from the above results that knockdown either SIRT1 or SIRT3 expression would lead to an increase in the incidence of ferroptosis, which indicates that although SIRT1 and SIRT3 inhibit each other, either of them is indispensable, further confirming the overall attribute of the SIRT1-SIRT3 axis [SIRT1 promotes PINK1, PINK1 inhibits Ferroptosis; validated; PMID 38012584] SIRT1 diminished ferroptosis and improved epithelial barrier function by activating NRF2 in LPS-treated AECs [SIRT1 promotes NRF2, NRF2 inhibits Ferroptosis; validated; PMID 38147776] SIRT1 is transcriptionally repressed by YY1 and suppresses ferroptosis in rheumatoid arthritis [SIRT1 inhibits Ferroptosis; validated; PMID 36882816] Erastin-induced ferroptosis is alleviated by SIRT1 overexpression [SIRT1 promotes (NRF2/HO1), (NRF2/HO1) inhibits Ferroptosis; validated; PMID 36935054] Inhibition of deacetylase Sirt1 promotes ferroptosis [SIRT1 inhibits p53, p53 promotes Ferroptosis; validated; PMID 37236026] In the present study, we found that SIRT1 silencing promoted p53 expression and ferroptosis yet inhibited the viability of GC cells, and APE1 overexpression reversed these effects of SIRT1 silencing on GC cells [SIRT1 promotes APE1, APE1 inhibits p53, p53 promotes Ferroptosis; validated; PMID 36820068] Knockdown of SIRT1 enhances the ferroptosis of HL60/C cells [SIRT1 inhibits HMGB1, HMGB1 promotes ACSL4, ACSL4 promotes Ferroptosis; validated; PMID 39575456] -> SIRT1
Inhibition of TYRO3 enhances ferroptosis and sensitizes resistant tumors to anti-mPD-1 therapy [TYRO3 inhibits Lipid ROS, Lipid ROS promotes Ferroptosis, TYRO3 promotes AKT, AKT promotes NRF2, NRF2 inhibits Ferroptosis; validated; PMID 33855973] -> TYRO3
SIRT6 silencing overcomes resistance to sorafenib by promoting ferroptosis in gastric cancer [SIRT6 promotes GPX4, GPX4 inhibits Ferroptosis, SIRT6 inhibits Lipid ROS, Lipid ROS promotes Ferroptosis, SIRT6 inhibits Fe2+, Fe2+ promotes Ferroptosis, SIRT6 inhibits MDA, MDA promotes Ferroptosis, SIRT6 promotes GSH, GSH inhibits Ferroptosis, SIRT6 promotes NRF2, NRF2 inhibits Ferroptosis; validated; PMID 34530350] loss of SIRT6 still aggravated ferroptosis compared with that in the negative control group, as indicated by the observed dynamic downregulation of the key phenotypic factors GPX4 and FTH1 [SIRT6 promotes (Nrf2/GPX4), (Nrf2/GPX4) inhibits Ferroptosis; validated; PMID 36463827] SIRT6 can inhibit ferroptosis and restore the ability of bone formation and angiogenesis [SIRT6 inhibits Ferroptosis; validated; PMID 36275897] USP10 might attenuate the ferroptosis to promote thyroid cancer malignancy by facilitating GPX4 via elevating SIRT6 [SIRT6 promotes GPX4, GPX4 inhibits Ferroptosis; validated; PMID 37860888] Therefore, SIRT6 downregulation may augment cellular ferroptosis [SIRT6 promotes (Nrf2/GPX4), (Nrf2/GPX4) inhibits Ferroptosis; validated; PMID 37329975] SIRT6 overexpression attenuates ferroptosis in HTR-8/SVneo cells [SIRT6 promotes Nrf2, Nrf2 promotes HO-1, HO-1 inhibits Ferroptosis; validated; PMID 39642638] Sirt6 overexpression relieves ferroptosis and delays the progression of diabetic nephropathy via Nrf2/GPX4 pathway [SIRT6 promotes Nrf2, Nrf2 promotes GPX4, GPX4 inhibits Ferroptosis; validated; PMID 39082470] -> SIRT6
Thymosin beta 4 alleviates non-alcoholic fatty liver by inhibiting ferroptosis via up-regulation of GPX4 [TMSB4X inhibits Lpid ROS, Lipid ROS promotes Ferroptosis, TMSB4X inhibits MDA, MDA promotes Ferroptosis, TMSB4X promotes GSH, GSH inhibits Ferroptosis, TMSB4X promotes GPX4, GPX4 inhibits Ferroptosis; deduced; PMID 34280397] Specifically, we demonstrate four iron2+ and iron3+ binding regions along the peptide and show that the presence of Tβ4 in cell growing medium inhibits erastin and glutamate-induced ferroptosis in the macrophage cell line [TMSB4X inhibits Ferroptosis; validated; PMID 35008976] TMSB4X can inhibit ferroptosis in HCC cells [TMSB4X inhibits Ferroptosis; validated; PMID 39556271] -> TMSB4X
Thymosin beta 4 alleviates non-alcoholic fatty liver by inhibiting ferroptosis via up-regulation of GPX4 [TMSB4Y inhibits Lpid ROS, Lipid ROS promotes Ferroptosis, TMSB4Y inhibits MDA, MDA promotes Ferroptosis, TMSB4Y promotes GSH, GSH inhibits Ferroptosis, TMSB4Y promotes GPX4, GPX4 inhibits Ferroptosis; deduced; PMID 34280397] -> TMSB4Y
High KIF20A expression in resistant CRC cell line suppressed the intracellular ferroptosis process [KIF20A promotes NUAK1, NUAK1 promotes NRF2, NRF2 promotes GPX4, GPX4 inhibits Ferroptosis; validated; PMID 33819186] -> KIF20A
Enoyl coenzyme A hydratase 1 alleviates nonalcoholic steatohepatitis in mice by suppressing hepatic ferroptosis [ECH1 promotes GPX4, GPX4 inhibits Ferroptosis; validated; PMID 33813878] -> ECH1
Circular RNA RHOT1 promotes progression and inhibits ferroptosis via mir-106a-5p/STAT3 axis in breast cancer [circRHOT1 inhibits miR-106a-5p, miR-106a-5p inhibits STAT3, STAT3 inhibits Ferroptosis; validated; PMID 33686957] -> circRHOT1
Overall, the data suggested that the knockdown of ETV4 suppressed the PTC progression by promoting ferroptosis upon SLC7A11 downregulation [ETV4 promotes SLC7A11, SLC7A11 inhibits Ferroptosis; validated; PMID 34283663] -> ETV4
Silencing lncRNA MEG8 inhibits the proliferation and induces the ferroptosis of HemECs [MEG8 inhibits MDA, MDA promotes Ferroptosis, MEG8 inhibits Lipid ROS, Lipid ROS promotes Ferroptosis, MEG8 promotes GPX4, GPX4 inhibits Ferroptosis, MEG8 promotes SLC7A11, SLC7A11 inhibits Ferroptosis; validated; PMID 33839417] -> MEG8
VCP relocalization limits mitochondrial activity, GSH depletion and ferroptosis during starvation in PC3 prostate cancer cells. Moreover, the addition of a VCP inhibitor, CB-5083, in starvation media prevented VCP relocalization and triggered ferroptotic cell death [VCP promotes GSH, GSH inhibits Ferroptosis; validated; PMID 34033175] -> VCP
After expression inhibition of circ_0007142, proliferation was reduced, while apoptosis and ferroptosis were facilitated in CRC cells [circ_0007142 inhibits miR-874-3p, miR-874-3p inhibits GDPD5 ,GDPD5 inhibits Ferroptosis; validated; PMID 33797091] -> circ_0007142
RBMS1 ablation inhibited the translation of SLC7A11, reduced SLC7A11-mediated cystine uptake, and promoted ferroptosis [RBMS1 promotes SLC7A11, SLC7A11 inhibits Ferroptosis; validated; PMID 34609966] Collectively, this study revealed that RBMS1 silence inhibited the malignant progression of GBM possibly through ferroptosis [RBMS1 inhibits Ferroptosis; validated; PMID 39392522] -> RBMS1
KDM4A knockdown promotes ferroptosis in OS cells [KDM4A inhibits lipid peroxidation, lipid peroxidation promotes Ferroptosis, KDM4A promotes GSH, GSH inhibits Ferroptosis, KDM4A promotes SLC7A11, SLC7A11 inhibits Ferroptosis; validated; PMID 33689883] KDM4A knockdown increased ferroptosis level of CC cells and inhibited ferroptosis resistance [KDM4A promotes HIF1A, HIF1A inhibits Ferroptosis; validated; PMID 35287356] -> KDM4A
MGST1 inhibits ferroptosis in vivo [MGST1 inhibits ALOX5, ALOX5 promotes Lipid ROS, Lipid ROS promotes Ferroptosis; validated; PMID 33539732] MGST1 overexpression repressed ferroptosis in RSL3-treated SGC7901 cells [MGST1 promotes (Akt/GSK-3β), (Akt/GSK-3β) inhibits Ferroptosis, MGST1 inhibits ATG16L1, ATG16L1 promotes Ferroptosis; validated; PMID 37161854] In addition, we found that MGST1 inhibits ferroptosis in GC cells [MGST1 inhibits Ferroptosis; validated; PMID 37426275] MGST1 silencing downregulated IC50 value of TMZ and cell viability but facilitated ferroptosis in TMZ-resistant cells and parent glioma cells [MGST1 inhibits Ferroptosis; validated; PMID 38824270] -> MGST1
Circular RNA circKIF4A facilitates the malignant progression and suppresses ferroptosis by sponging miR-1231 and upregulating GPX4 in papillary thyroid cancer [circKIF4A inhibits miR-1231, miR-1231 inhibits GPX4, GPX4 inhibits Ferroptosis; validated; PMID 34153004] -> circKIF4A
Knockdown of miR-7-5p Enhances Ferroptosis Signaling [miR-7-5p inhibits ALOX12, ALOX12 promotes Lpid ROS, Lipid ROS promotes Ferroptosis; validated; PMID 34361070] -> miR-7-5p
Circular RNA Circ_0067934 Attenuates Ferroptosis of Thyroid Cancer Cells by miR-545-3p/SLC7A11 Signaling [circ_0067934 inhibits miR-545-3p, miR-545-3p inhibits SLC7A11, SLC7A11 inhibits Ferroptosis; validated; PMID 34290668] -> circ_0067934
Taken together, our data suggested that MPC1 suppression increased vulnerability to ferroptosis in vivo [MPC1 inhibits Ferroptosis; validated; PMID 33741422] -> MPC1
